Organism: Homo sapiens
Source: Harmonizome dataset CCLE Cell Line Gene Expression Profiles
Set type: cell line
Association: gene-cell line associations by differential expression of gene across cell lines
Measurement: gene expression by microarray

High expression (591):
KLHL34, RADIL, SLC16A8, LOC100505912, CYLC1, CSN1S2AP, FAM225A, RAB3IL1, SLC5A4, CNDP1, TYRP1, GREP1, MAP3K3, LOC729506, MAFF, LZTS1, PIGW, PLEKHB2, LOC284788, TTC23L, PMEL, CABLES1, OR7A5, EDNRB, OMG,
SLC24A4, SLC16A6, WDR31, MATN1, KLF17, SP2, BFAR, DBF4B, LINC00518, DIP2B, FCN2, TRAV25, EN2, HSPB9, LRGUK, WWC2-AS2, TBC1D7, TTTY5, SEPTIN4, SLC18B1, RASSF3, SETD9, ST6GALNAC1, ZFYVE26, LOC401324,
TIMP2, C1QC, C5orf22, DPH3P1, CAPN3, RHEB, ABCB5, RETREG3, SKIC8, CCDC13, LHFPL1, CCN3, HTATSF1P2, GPR37L1, WFDC1, BEST1, STK32A, GAPDHS, TMEM268, TMEM225, WDFY1, TRIM63, CITED1, PIR, CERT1,
MEGF10, SNX30, LOC100506236, RAB38, CIRBP-AS1, MKRN7P, TANGO2, GPR143, RETREG2, LOC1720, CYP27A1, BTBD9, HPS5, HUS1B, DNAJA4, LOC284395, KDR, CDK2, CRP, SMIM13, CCL18, UBAP1L, DUSP10, RP2, HTR1E,
TRAK2, CDK2AP1, MFAP3L, ST20-AS1, IQCF4P, SH3BP4, MGC16275, LOC100507403, C10orf53, PTPN23, MRPL44, ZACN, SYNM, IFT81, SELE, ADCY2, CLDN17, FER1L6-AS1, MRPL23, F2R, KCNN2, PLEKHH1, CCDC140, ZNF367, SORBS1,
INHBC, PHACTR1, LRRC74A, LOC100505774, TRIML1, UBL3, TCTA, KAT2B, TMPRSS12, LOC100506999, MLANA, CCDC116, DIPK1C, GPR19, ITIH3, MAG, ZPBP, SMCO1, DYNC1I1, GREB1, SHC4, NACC2, NEIL2, HIGD1A, CMC1,
GJA3, CNP, SPAG8, H1-9P, GNPDA1, COMMD4, USP6, FAM170A, MYORG, HS1BP3, MYADML2, TMEM64, KCTD7, ATP6V0A4, CSHL1, HMG20B, CACNA1S, FAM186B, SLC45A2, TSPAN10, LOC100507630, NSG1, VPS33B, LURAP1, RBMY3AP,
BPIFA1, LOC100506368, RPUSD3, SH3BP5, RHOQ, CASQ2, SNORA74A, UAP1L1, TRAV20, PIP4K2A, CD63, TTLL1, SERPINA7, GMPR, TRPM1, SLC39A12, ENPP7, RAP2B, LRRC37A5P, LINC00410, CTNNB1, IGSF11, CHCHD3, TYR, PRAMEF12,
LOC340107, FTH1, BANF2, TMTC2, TPPP2, BNC2, TAS2R50, CD300LB, KCNS3, LATS2, SLC31A2, TTC16, SDHAF3, SPRING1, LILRB3, LOC100506679, GARIN1B, MAMDC2, CCDC38, MECP2, OPRL1, ENPP2, TEX47, STXBP1, AIF1L,
NLRP9, HELZ, DISC1, TRUB2, C20orf173, CCDC43, PPIL1, APOL5, IQCF5, SNCA, FMN1, STAM, TEKT3, FOXN2, SPATA25, FBXO40, GPR137B, TBC1D16, DCD, NT5DC3, ASAH1, C3orf70, TFAP2A, F13B, ACVR1,
SLC11A2, BPIFB6, SLC31A1, TSGA13, CNTN3, PRKD3, RAI1, ART1, LOC100130700, AP1S2, LOC100507654, PLXND1, LOC284661, LYRM9, KRT24, CACNG5, SPATA31D1, IL3, LCN10, C19orf12, LOC284798, INSL5, ABL1, MRGPRX2, TPMT,
GJC1, HAGLR, TAC4, TUBB4A, PDX1, CCL27, CCN5, GARIN6, HACD1, SIRT5, DTWD2, LOC100507477, TRIM32, IFNA6, VXN, MTMR9LP, KSR1, HCG4, TRIM50, FAM238C, LOC100506358, LOC339298, ENTPD6, PRTG, CIMIP6,
LOC100126784, LAMA1, USF2, RPH3A, LOC221122, EWSAT1, GPAT4, SEMA6A, LOC285000, RENBP, SLC16A11, OR2B2, IGF2-AS, OR10A3, TEX35, SERPINA2, KIF6, LINC01588, PATE1, SSTR5, GLB1L, ARG1, CABP4, WFDC10A, KRTAP7-1,
EPB41L3, MLX, CLNK, LOC100506834, PEPD, NHEJ1, TLNRD1, KIR2DS4, RFX4, MLIP, MITF, C9orf50, CFAP52, TSPO2, TRIB2, PSMB7, RPS27L, TAS2R3, IAPP, PTCH2, ITPKB, PRSS37, GPR180, WDR81, CHPT1,
QPCT, ANXA5, LSM2, PHF7, YWHAH, RNF8, RMST, GPR26, PARD6G, OR2F2, NAGLU, SIGLEC1, KLF15, TMEM171, GZMH, FAM167B, LOC100506207, SORT1, OR4D1, SPRED1, FYCO1, PDHA2, MOB3B, TMEM184B, CTNS,
LALBA, RTF2, WWTR1-AS1, GRIK1-AS1, ATAD1, BASP1-AS1, SEMA6D, SLITRK2, POU3F4, PLP1, CA14, KPNA2, CREBL2, TP53TG5, MFSD12, SPATA31H1, DVL3, FUBP3, CACNG1, PRB1, GJD4, CYGB, LINC00317, TRAV17, PCYT1B,
SH3PXD2B, TNXB, SUGT1P1, RPL10, RBM3, GATB, EFHD1, URM1, TTL, FHL5, BIRC7, IGLON5, RAB32, BPIFB4, SVIP, MYOT, GIT1, MAP3K19, OCA2, CHMP5, FSHR, TMEM106A, MYLIP, TXNDC2, PLA2G2E,
TAF6, ZNF280B, ADIPOQ, ZKSCAN3, ATP6V1G1, HSPA1B, SPATA12, TMEM209, METTL23, IL12RB2, CDKL5, LOC100505549, FAXDC2, DMKN, VWA3A, ADAM5, SLC37A3, SCT, PRB3, NR4A3, CA8, PCDHA2, DSTYK, LOC100505592, CA5A,
MCC, MIF, CRYGC, AGPAT1, CSNK1G1, CHCHD6, LOC400620, CXCL9, NQO2, GPNMB, INS, NLRP8, TMPRSS6, TEX13A, CERK, PLA2G4C, DET1, MS4A2, LOC100130331, TRIM2, C20orf202, SERPINF1, DCT, PCDH11X, DNAI1,
PPY, LYSET, TPTE2P6, KRT74, SLC25A4, CCDC32, ALG1, SDC3, KRTAP10-11, NAV2, B3GLCT, MUC7, PPP1R3B, PLBD2, GOT1L1, TTLL9, ADAM23, SEC11A, EAF1, ANKRD60, LIMS2, MYO10, DSPP, FNDC7, SPATA1,
C11orf96, PROS1, GAS8-AS1, TMUB2, CDK5R1, TNP2, C7orf33, ETNPPL, BPHL, PSMC3IP, PAQR3, HAS2, ZBTB3, C1QTNF7, NAPEPLD, GPR158, TPCN2, PYGB, PM20D1, HAMP, LILRP2, SPATA32, CD6, MYH6, FAM168B,
EP300, VCF1, FNIP2, LRRK2, MMP8, SLC25A16, TF, SNX11, LINC00305, CMA1, GLCE, LOC157273, JAGN1, NCKAP5L, PIP4P2, TBX2, ST3GAL4, APOBEC3B, AVPR2, CFAP100, CYP2U1, KCNJ13, CHST10, SACK1C, CBLIF,
ONECUT1, NAT8, NCR1, CHRNA2, COQ2, CISD3, VAT1, MIMS2, RTTN, ATP7A, PYCARD, PLXNB3, PRDM9, ALG14, TTC39A, ALDOB, CD5L, ZSCAN21, ZAN, HEXIM2, SEMG2, CDR1, ARHGEF39, CRTC3, LINC02907,
MEFV, TREML3P, DERA, SLC9A6, KCNQ1DN, LOC100133461, TNP1, LOC100288123, ARMC2, MAP3K11, SCARB1, ATP2A2, CCDC27, ADARB2, LOC284837, PZP

Low expression (595):
DNTTIP2, LTV1, DNAJC2, PRPF40A, ESF1, GNL2, PNISR, EIF5B, NOP58, NEMF, NOL8, THOC2, LARP7, MPHOSPH10, CDC5L, PPIG, CCAR1, SMC3, RLF, LUC7L3, CENPC, DFFA, PHF3, SENP6, TPR,
DDX46, EIF3A, CIRSR, BOD1L1, PNN, NKAP, ZNF146, NIPBL, KTN1, RSF1, CASP8AP2, PAF1, ZFC3H1, CRYZL1, SREK1, RIF1, EPRS1, CWC27, RBBP6, PIBF1, BCLAF1, ZNF638, LEO1, PHIP, WRN,
GOLGB1, CWF19L2, USP8, RESF1, AHCTF1, COPS2, RPAP2, USP16, ZNF318, CENPE, RBM25, CEBPZ, U2SURP, ASCC3, RBM34, NACA4P, RBM41, SRSF11, SSB, SPDL1, TERF1, TRIP11, EIF2A, ARID4B, CEP63,
NUDT21, PRPF3, PCM1, ZUP1, PRPF38B, IK, UBXN4, DDX10, PHF14, FNBP4, PAXBP1, ZNF292, ABRAXAS2, RAD50, CWC22, NAE1, SLTM, PDSS2, SLK, RPAP3, KIF18A, FRYL, ATG2B, SCFD1, PSME3IP1,
NSRP1, RSRC2, WDR59, RPF2, MYLK-AS1, SMC2, ZC3H11A, UPF3B, MBD4, PPP1R12A, RB1CC1, RFC1, XRCC1, RBAK, HMMR, USP34, MIS18BP1, CEP295, ANKHD1, AGO3, TXLNG, PRRC2C, ATRX, QTRT1, USO1,
CSNK1A1, OFD1, NSMCE4A, RAB3GAP2, NACA, ESCO1, CUL5, ZNF451, CFP, PGD, ARID4A, CEP350, CCPG1, NKTR, YTHDC1, ASF1A, SMC4, RSPRY1, SYNCRIP, UFL1, INTS8, CNIH2, TUT7, PLXNA3, UPF2,
MIA3, CSPP1, NUCB2, CBL, PSMA3, SRP54, HSP90AB1, PRPF6, ZHX1, GLMN, PDS5A, PRRT2, HNRNPCL1, SCAF11, BAZ1A, USP47, VSTM2L, ZNF275, ACD, ZC3H14, SEPTIN7, CENATAC, ANKRD12, HECTD1, ZNHIT6,
SNRNP70, CNOT1, DHX29, RAB10, METTL26, PRP4K, SYF2, TSPYL4, MIA2, CEP290, SGO2, ASPM, UBE2J1, EDRF1, GOPC, UPF1, COPB2, SCLT1, RBM39, ACSBG2, PHETA1, NFXL1, ACIN1, ASH1L, ATOSA,
TAX1BP1, PDZD8, RANBP2, TULP2, FBXW4P1, VPS13B, CENPT, RPGRIP1L, BRWD1, CYP21A2, C1orf162, DHCR7, BRCC3, C9orf152, METTL5, RNASET2, ARFGEF1, ZW10, RUFY1, TCERG1, DIS3L, POLR1C, KIF15, MFAP1, TOP1,
LRRC41, E4F1, MCL1, TIAL1, PITPNM1, G2E3, GCC2, BRD7, VAV2, CCDC186, MBIP, PSTK, TBCK, SMC5, PTPN4, FCHSD2, ARCN1, MCF2L2, ODR4, CBFA2T2, CUL3, GOLGA4, EEA1, OR11A1, ORC3,
PPIL4, DDX1, GOLGA5, TMCO1, EIF3J, R3HDM1, RWDD1, USP10, ZFP1, KLF16, EIF3H, HDHD5-AS1, ZNF12, TMF1, TENT4B, SPG11, PORCN, SPG7, IST1, NBN, RSRP1, MCM3AP-AS1, RNF32-DT, LGI2, CCDC34,
SOS1, DNAJC27, CHD9, ECSIT, ZNF286A, FLJ38717, ZNF7, CEP162, TYW2, RBM27, DCAF5, LMBRD1, DHX36, DNMBP, KBTBD7, PEX3, CCDC59, MTREX, IARS1, MKI67, EIF3E, IYD, GON4L, ZC3H15, IFT57,
GPR101, ZZZ3, TRPC4AP, PDCD5, ZNF721, ZNF33A, CHMP1A, NOXA1, NKAPD1, PUS3, ZNF180, LOC153684, EID1, AKAP8L, CCM2, LOC727924, RARS2, FCSK, ZRANB1, FGF16, VEGFA, USP15, PPFIA3, ZMYM6, CCNL2,
CHD2, SLC4A1AP, BCAT2, DPAGT1, SLF1, SNX19, DNM1L, CAB39, TOMM34, NRBP1, AKAP9, TMEM18, PPP4R3B, COPA, FBXO31, ATG5, SPINK13, TCF25, EDC4, CLK4, ZNF227, WDR27, CLHC1, BAAT, NDC80,
LOC100505782, TARS1, ZNF33B, TSPYL6, CRAMP1, ZNF346, POLR3E, BCCIP, JMJD1C, HSF1, MAP2K4, HNRNPU, SETD2, ZNHIT2, CCT8, CENPF, RILPL2, HAUS3, RNF146, ZNF23, ARVCF, ACBD6, SON, PMS1, LHX8,
PLEKHG2, HSP90B1, BCAS2, SPO11, MAP4K5, TPRKB, UTP11, CFDP1, DLG1, KMT2A, CEP83, ARID2, BGN, DDX24, PCDH8, C1orf35, ARL3, XPO5, KDM4C, PCDHB15, MAGEC2, PAFAH1B2, AP1G1, MRPL2, ZRANB2,
COPB1, FBXL6, PPP2R5D, MAP3K7, ATF7IP, LDAH, ZRSR2, MMACHC, VPS45, TMEM178A, MPHOSPH6, FLJ22184, RPL13A, PSMA6, TJAP1, MAMDC4, DLGAP5, EXOC1, GOLM2, FAN1, CHTOP, RNPC3, WNT1, PITX3, GNL3,
FAM120B, ZNF202, MARK3, COPS5, NUP133, TMEM170A, ZNF485, RPS6KB1, DCLRE1A, DENND4A, PPIH, RSL1D1, RAB40B, GPAA1, EMC2, PPA2, PIK3R2, PCNT, YIPF2, ZNF143, ARL2BP, ZNF277, PSMD7, THOP1, MBOAT7,
SARDH, LOC100652999, MNAT1, UIMC1, LOC284561, SRF, RARS1, LHB, ATR, ZNF674, CLEC4A, PTPN22, MARCHF7, FUS, ZNF573, WDR88, MANEA, ATAD2B, PSKH1, MEIOC, SNX5, SH2B2, TCTN1, LYPLA2, IWS1,
NRDC, MTHFD2L, ZCRB1, ABCA11P, GIN1, ZNF148, IFT52, NOD2, WTAP, SLC22A5, CDC40, TMEM151A, DPF2, BCLAF3, COG3, BRSK2, UTP4, LRRC37A3, OSBP, SH3GLB1, LOC100131564, AXIN1, PXK, PLD5, DMAP1,
SUMO3, GSX2, AGPAT4-IT1, PWWP2A, CPAP, ZNF319, MCM3AP, PHF20L1, OLAH, PUS7L, TOX4, PCMTD1, ILF2, YJEFN3, GARS1, MED23, BLTP3B, E2F4, AVP, SEC63, CDK10, KIAA0087, EFHC1, XPA, STXBP5L,
SNX13, FAM133A, LTBP3, RPP30, NFATC3, NPAT, APLN, NOLC1, ZNF234, PURB, NACC1, IRF3, N4BP3, MRPL32, PHGDH, ZMYM4, ADGRB3, ATF2, SETDB1, ZNF84, NSMCE2, UBR5, BCR, FANCM, ROCK2,
TSC2, PRPF39, PLPPR2, TAB2, PRKCI, DDX50, TBC1D31, HINFP, KNL1, RBL2, GFOD2, RBM26, CACNB2, MTO1, TTK, EPN1, MACROH2A1, MBTPS1, AMFR, MAN1A2, AHI1, SRP72, SMAP1, FGB, ACTL8,
URGCP, AKIRIN2, KARS1, RBL1, UCHL5, ZFP90, PEAR1, SEC62, KNTC1, ZBTB48, UBA6, USP28, PRPF8, PDE4C, GLG1, MSR1, TOP2B, PRDX2, SCYL3, NFYB

Gene list: COLO792
disease: malignant melanoma (Cell Line Ontology, CLO_0002560)
